Gene set: t53-cortex_male_8w
Species: Rattus norvegicus (genes given as human orthologs)
Database: Harmonizome dataset MoTrPAC Rat Endurance Exercise Training
Description: rat tissue sample identified by [tissue]_[sex]_[age in weeks] (Molecular Transducers of Physical Activity Consortium)
Set type: tissue sample
Association: gene-tissue sample association by differential expression of gene across tissue samples
Measurement: gene expression by RNA-seq

Low expression (1):
- MBOAT7 (membrane bound acylglycerophosphatidylinositol O-acyltransferase MBOAT7)
